Benign paroxysmal positional vertigo
Homo sapiens, Enrichr library Rare Diseases AutoRIF Gene Lists

Set type: genes associated with a disease
Resource: https://amp.pharm.mssm.edu/geneshot/

Genes (76):
- ABR (ABR activator of RhoGEF and GTPase)
- AFP (alpha fetoprotein)
- AHR (aryl hydrocarbon receptor)
- ALB (albumin)
- ANG (angiogenin)
- APC (APC regulator of Wnt signaling pathway)
- APP (amyloid beta precursor protein)
- ASL (argininosuccinate lyase)
- AVIL (advillin)
- BAD (BCL2 associated agonist of cell death)
- BCR (BCR activator of RhoGEF and GTPase)
- C2 (complement C2)
- C3 (complement C3)
- C5 (complement C5)
- CA2 (carbonic anhydrase 2)
- CACNA1A (calcium voltage-gated channel subunit alpha1 A)
- CAPS (calcyphosine)
- CBLN1 (cerebellin 1 precursor)
- CETP (cholesteryl ester transfer protein)
- CFP (complement factor properdin)
- COIL (coilin)
- CRP (C-reactive protein)
- DBI (diazepam binding inhibitor, acyl-CoA binding protein)
- DSP (desmoplakin)
- EN1 (engrailed homeobox 1)
- ESD (esterase D)
- ESR2 (estrogen receptor 2)
- F11 (coagulation factor XI)
- F2 (coagulation factor II, thrombin)
- FGA (fibrinogen alpha chain)
- GAN (gigaxonin)
- GCA (grancalcin)
- HBA1 (hemoglobin subunit alpha 1)
- HPN (hepsin)
- HTT (huntingtin)
- INHA (inhibin subunit alpha)
- KMO (kynurenine 3-monooxygenase)
- LBP (lipopolysaccharide binding protein)
- LORICRIN (loricrin cornified envelope precursor protein)
- MME (membrane metalloendopeptidase)
- MPZ (myelin protein zero)
- MRAS (muscle RAS oncogene homolog)
- MSC (musculin)
- MSN (moesin)
- NAGA (alpha-N-acetylgalactosaminidase)
- NMS (neuromedin S)
- NNT (nicotinamide nucleotide transhydrogenase)
- NODAL (nodal growth differentiation factor)
- OC90 (otoconin 90)
- OTOP1 (otopetrin 1)
- PALM (paralemmin)
- PDF (peptide deformylase, mitochondrial)
- PGC (progastricsin)
- PIP (prolactin induced protein)
- POLE (DNA polymerase epsilon, catalytic subunit)
- POLL (DNA polymerase lambda)
- PON1 (paraoxonase 1)
- PPARGC1A (PPARG coactivator 1 alpha)
- PRKN (parkin RBR E3 ubiquitin protein ligase)
- PRL (prolactin)
- PTS (6-pyruvoyltetrahydropterin synthase)
- REN (renin)
- RHO (rhodopsin)
- SCD (stearoyl-CoA desaturase)
- SIRT1 (sirtuin 1)
- SPN (sialophorin)
- SRI (sorcin)
- SRM (spermidine synthase)
- SSPN (sarcospan)
- STRADA (STE20 related adaptor alpha)
- TG (thyroglobulin)
- TNF (tumor necrosis factor)
- TP53 (tumor protein p53)
- TPO (thyroid peroxidase)
- VIP (vasoactive intestinal peptide)
- XK (X-linked Kx blood group antigen, Kell and VPS13A binding protein)
